# B9 domain containing

Organism: Homo sapiens
Source: HGNC gene groups

The B9 domain-containing proteins are found only in organisms that form cilia and all B9 proteins are involved in ciliary functions in both C. elegans and vertebrates. References: PMID:20713135, PMID:22179047, PMID:22644387, PMID:21763481.

Members (3):
- B9D1 (B9 domain containing 1)
- B9D2 (B9 domain containing 2)
- MKS1 (MKS transition zone complex subunit 1)

Identifier: HGNC group 1535
Parent terms: subgroup of C2 domain containing
